Organism: Saccharomyces cerevisiae S288C
Source: Gene Ontology annotations
Aspect: biological process
Evidence codes: IEA electronic annotation

Genes annotated directly: involved in, IEA (10):
COX1 COX12 COX13 COX4 COX5A COX5B COX6 COX7 COX8 COX9

Further genes annotated to more specific terms (35):
- SHH3 (protein SHH3)
- COX2 (cytochrome c oxidase subunit 2)
- ATP2 (F1F0 ATP synthase subunit beta)
- QCR2 (ubiquinol--cytochrome-c reductase subunit 2)
- BI4 (intron-encoded RNA maturase bI4)
- ATP5 (F1F0 ATP synthase subunit 5)
- CYC7 (cytochrome c isoform 2)
- TAZ1 (lysophosphatidylcholine acyltransferase)
- ATP15 (F1F0 ATP synthase subunit epsilon)
- CYT1 (ubiquinol--cytochrome-c reductase catalytic subunit CYT1)
- COX3 (cytochrome c oxidase subunit 3)
- SDH2 (succinate dehydrogenase iron-sulfur protein subunit SDH2)
- RIP1 (ubiquinol--cytochrome-c reductase catalytic subunit RIP1)
- CYC1 (cytochrome c isoform 1)
- COR1 (ubiquinol--cytochrome-c reductase subunit COR1)
- ATP20 (F1F0 ATP synthase subunit g)
- YFH1 (ferroxidase)
- SDH1 (succinate dehydrogenase flavoprotein subunit SDH1)
- BI2 (cytochrome b mRNA maturase bI2)
- SDH5 (succinate dehydrogenase assembly factor SDH5)
- PSD1 (phosphatidylserine decarboxylase 1)
- QCR6 (ubiquinol--cytochrome-c reductase subunit 6)
- QCR7 (ubiquinol--cytochrome-c reductase subunit 7)
- QCR10 (ubiquinol--cytochrome-c reductase subunit 10)
- NDI1 (NADH-ubiquinone reductase (H(+)-translocating) NDI1)
- SHH4 (protein SHH4)
- COB (cytochrome b)
- QCR8 (ubiquinol--cytochrome-c reductase subunit 8)
- QCR9 (ubiquinol--cytochrome-c reductase subunit 9)
- SDH3 (succinate dehydrogenase cytochrome b subunit SDH3)
- SDH4 (succinate dehydrogenase membrane anchor subunit SDH4)
- BI3 (cytochrome b mRNA maturase bI3)
- SDH9 (succinate dehydrogenase SDH9)
- MTC3 (Mtc3p)
- NCA3 (SUN family protein NCA3)

GO term: oxidative phosphorylation
The phosphorylation of ADP to ATP that accompanies the oxidation of a metabolite through the operation of the respiratory chain. Oxidation of compounds establishes a proton gradient across the membrane, providing the energy for ATP synthesis.
Identifier: GO:0006119
Synonyms: respiratory-chain phosphorylation
Parent terms: is a aerobic respiration
Child terms with annotated genes: aerobic electron transport chain (39); ATP synthesis coupled electron transport (40); proton motive force-driven mitochondrial ATP synthesis (5)
